Phenotype: resistance to chemicals: decreased (nickel dichloride)
Species: Saccharomyces cerevisiae S288C
Database: Saccharomyces Genome Database phenotype annotations
Parent terms: is a resistance to chemicals: decreased

Genes whose perturbation gives this phenotype (1):
- SWI6 (transcriptional regulator SWI6): null, classical genetics PMID:32859590
